Factor: hmg-11 (HMG)
Species: Caenorhabditis elegans
Database: GTRD 18.06
Method: at least one ChIP-seq meta-cluster of the factor in the promoter, -1000 to +100 bp from the transcription start site

Bound genes (275):
Y37E3.20, mig-5, dnj-14, K09C8.t1, usp-39, C27C12.1, Y24D9A.9, K11H12.8, ify-1, cyc-2.1, F15B9.t1, R01H5.2, pkhm-2, F09E5.9, spn-4, K07D4.2, T10B9.12, C06A6.14, K09A11.t1, Y25C1A.8, Y43F8C.22, gmeb-1, F44E7.17, rpl-22, rpl-18A,
spgt-1, F08G2.14, F29C4.12, srh-16, cnnm-2, larp-1, W09G10.t1, ntl-11, 21ur-12279, R11.t2, snr-4, swsn-3, F08G2.16, knl-3, ekl-4, mog-4, T27A3.12, ucr-2.2, F54E7.10, fbxb-85, dld-1, F52C9.t1, F26F4.14, F48A11.4, W04D2.7,
mrps-28, F25E5.1, T27A3.9, F44A2.10, mlcd-1, T10B5.3, eelo-2, F11A10.9, tag-340, AH9.7, cert-1, gmps-1, C27H6.5, ndk-1, idhg-1, Y116F11A.9, mans-3, hyls-1, F47G6.t1, fust-1, srh-89, ttc-7, uggt-1, C36E6.2, krr-1,
mtcu-2, nhl-2, M88.10, ddp-1, Y69H2.7, rpl-35, Y24D9A.10, hsp-110, gei-6, wip-1, lin-53, F56F3.11, nol-10, cec-1, LLC1.120, Y111B2A.25, ifet-1, set-16, M106.6, rps-3A, atp-1, F15B9.14, Y55B1AR.2, C33G3.12, Y82E9BR.t1,
eef-1A.1, nra-2, hex-3, Y87G2A.18, ZK265.10, set-21, ZK1321.4, ubc-19, R01H5.t1, C02F12.t1, C30C11.14, R160.11, srpa-68, arf-6, acl-1, glit-1, C16C10.4, uba-5, mdt-19, eef-1B.1, F55A11.10, F56F3.10, rps-4, R04E5.9, F47G4.9,
rnf-121, 21ur-3824, sym-4, pabp-2, dpy-22, sre-23, hpo-9, aco-2, rps-12, htz-1, spcs-3, cap-2, C49A9.10, rpl-11.2, 21ur-13723, sas-5, R11.t1, 21ur-10927, clec-53, 21ur-3995, cnb-1, T23F6.3, mir-5549, C52E4.14, rpr-1,
mif-4, nas-10, spe-48, 21ur-8258, cox-5A, B0334.12, C26C6.12, F55G7.t2, W08G11.6, Y116F11A.t1, DL2.1, sucl-1, F54E7.11, wapl-1, rpn-3, C34C12.8, ipla-6, mir-354, F55A11.11, ngat-1, R11.t3, C06A6.2, F52C9.10, col-72, ndua-8,
Y116F11A.8, rpl-15, F55G7.6, C07A9.9, Y65B4BR.10, rpl-14, K01G5.10, F55C10.8, eef-1G, Y37A1B.t1, F38E11.9, F35F10.1, par-2, pbrm-1, C08D8.3, F55A11.13, C27H5.9, metl-1, K11H12.13, K11H12.12, tsr-2, Y116A8C.9, wwp-1, hach-1, F17E5.2,
B0212.t1, plrg-1, ska-3, Y87G2A.1, F44A2.t1, piit-1, Y77E11A.7, mrpl-28, F02C12.3, Y17G9B.5, K09C8.11, linc-78, Y59E1B.t2, spe-39, C08D8.6, sop-2, Y37A1B.334, hmg-6, 21ur-13616, set-26, mir-8186.2, F17C11.15, rpn-11, DL2.2, vps-72,
cct-1, apb-1, B0212.7, Y34D9A.8, cec-5, F39G3.3, K12H4.5, T10B9.11, F54H12.9, scc-2, rfc-4, Y37E3.29, T19B4.9, cdk-9, twk-5, nmad-1, arrd-19, T19B4.8, K05C4.7, Y53F4B.47, rpl-7A, ccdc-47, drr-2, rbc-2, mcrs-1,
kvs-3, C52E4.8, Y59E1B.5, ctf-4, F38E11.10, C01C4.5, rpl-3, kbp-4, cmtr-1, unc-85, C27C12.4, W04D2.14, jtr-1, C33G3.t2, hxk-2, tasp-1, C14A11.9, rps-20, Y43B11AR.7, rab-18, mgrn-1, F36A2.7, rbd-1, F44E7.4, F29C4.t1
